# Hgf (hepatocyte growth factor)

Organism: Mus musculus
Source: TFLink, small- and large-scale evidence

Targets (2):
Met Sltm
